# protein-DNA covalent cross-linking (GO:0018142)

Organism: Homo sapiens
Source: miEAA, GO Annotations indirect mature

microRNAs (1):
hsa-miR-877-3p
